protein phosphatase binding
Homo sapiens, Gene Ontology annotations

Binding to a protein phosphatase.

Identifier: GO:0019903
Parent terms: is a phosphatase binding
Child terms with annotated genes: protein phosphatase 1 binding (27); protein phosphatase 2B binding (8); protein phosphatase 2A binding (27)
Aspect: molecular function
Evidence codes: IBA biological aspect of ancestor; IDA direct assay; IEA electronic annotation; IPI physical interaction; ISS sequence or structural similarity; TAS traceable author statement

Genes annotated directly (74):
- AMBRA1 (autophagy and beclin 1 regulator 1): enables, IDA PMID:25438055; IDA PMID:30513302
- ANAPC4 (anaphase promoting complex subunit 4): enables, IPI with PTEN PMID:21241890
- ANAPC5 (anaphase promoting complex subunit 5): enables, IPI with PTEN PMID:21241890
- ANAPC7 (anaphase promoting complex subunit 7): enables, IPI with PTEN PMID:21241890
- ANK1 (ankyrin 1): enables, IPI with PTPRC (occurs in peripheral blood mononuclear cell; occurs in T cell; occurs in cytoplasmic side of plasma membrane) PMID:12354383
- AP3B1 (adaptor related protein complex 3 subunit beta 1): enables, IPI with PTPRU PMID:17622474
- CD22 (CD22 molecule): enables, TAS (occurs in membrane; has input PTPRC) PMID:15095367; ISS; IBA; IEA
- CD33 (CD33 molecule): enables, IPI with PTPN6 PMID:10556798; IPI with PTPN6 PMID:10887109; IPI with PTPN11 PMID:10887109
- CDC27 (cell division cycle 27): enables, IPI with PTEN PMID:21241890
- CDH5 (cadherin 5): enables, IPI with PTPRB PMID:28926625; IPI with PTPRJ PMID:28926625; IPI with PTPRO PMID:28926625; IPI with PTPRH PMID:28926625; 2 more
- CDKN1B (cyclin dependent kinase inhibitor 1B): enables, IPI with PTPN6 PMID:19838216
- CEACAM1 (CEA cell adhesion molecule 1): enables, IPI with PTPN6 PMID:18424730
- CLEC12B (C-type lectin domain family 12 member B): enables, IPI with PTPN6 PMID:17562706; IPI with PTPN11 PMID:17562706; IDA PMID:34310951; IBA
- CTNNB1 (catenin beta 1): enables, IBA; IEA
- DLG4 (discs large MAGUK scaffold protein 4): enables, ISS
- EGFR (epidermal growth factor receptor): enables, IPI with PTPRK PMID:15899872; IPI with DUSP3 PMID:28759036
- EIF2AK3 (eukaryotic translation initiation factor 2 alpha kinase 3): enables, IPI with PTPN1 PMID:22169477
- FBXL2 (F-box and leucine rich repeat protein 2): enables, IPI with PTPN13 PMID:23604317
- FCRL2 (Fc receptor like 2): enables, IPI with PTPN6 PMID:11162587; IEA
- FCRL6 (Fc receptor like 6): enables, IPI with PTPN6 PMID:20933011; IPI with PTPN11 PMID:20933011; IEA
- FLT4 (fms related receptor tyrosine kinase 4): enables, IPI with PTPN14 PMID:20826270
- GTF2F1 (general transcription factor IIF subunit 1): enables, IPI with CTDP1 PMID:12732728
- HSF4 (heat shock transcription factor 4): enables, IPI with DUSP26 PMID:16581800
- HSP90B1 (heat shock protein 90 beta family member 1): enables, IDA PMID:19000834
- IKBKE (inhibitor of nuclear factor kappa B kinase subunit epsilon): enables, ISS (occurs in macrophage; part of cellular response to lipopolysaccharide)
- IQGAP1 (IQ motif containing GTPase activating protein 1): enables, IPI with PTPRM PMID:16380380
- ITGA1 (integrin subunit alpha 1): enables, IPI with PTPN2 PMID:15592458
- JAK1 (Janus kinase 1): enables, IPI with PTPN2 PMID:11909529
- JAK3 (Janus kinase 3): enables, IPI with PTPN2 PMID:11909529
- JUP (junction plakoglobin): enables, IPI with PTPRK PMID:8663237; IBA
- KCNN4 (potassium calcium-activated channel subfamily N member 4): enables, IPI with PHPT1 PMID:18796614
- KIF3A (kinesin family member 3A): enables, IPI with PPM1F PMID:24338362
- KIFAP3 (kinesin associated protein 3): enables, IPI with PPM1F PMID:24338362; IPI with PPM1E PMID:24338362
- LCK (LCK proto-oncogene, Src family tyrosine kinase): enables, IPI with PTPN2 PMID:22080863; IPI with DUSP22 (occurs in T cell) PMID:24714587; IEA
- LGALS3 (galectin 3): enables, IPI with PTPRT PMID:24846175
- LILRB4 (leukocyte immunoglobulin like receptor B4): enables, IPI with PTPN6 PMID:16493035
- MAP2K7 (mitogen-activated protein kinase kinase 7): enables, ISS
- MAP3K5 (mitogen-activated protein kinase kinase kinase 5): enables, IPI with UniProtKB:Q8K4T5 PMID:11959862; IPI with PPEF2 PMID:20674765; IPI with UniProtKB:P53042 PMID:20674765
- MAPK14 (mitogen-activated protein kinase 14): enables, IPI with DUSP10 PMID:10391943; IPI with PPM1D PMID:21283629
- MAPK8 (mitogen-activated protein kinase 8): enables, IPI with DUSP16 PMID:11489891
- MARK3 (microtubule affinity regulating kinase 3): enables, IPI with CDC25C PMID:9543386
- MET (MET proto-oncogene, receptor tyrosine kinase): enables, IPI with PTPN2 PMID:18819921; IPI with PTPN1 PMID:18819921
- MTMR3 (myotubularin related protein 3): enables, IPI with MTMR4 PMID:16787938; IBA; IEA
- MTMR4 (myotubularin related protein 4): enables, IPI with MTMR3 PMID:16787938; IBA; IEA
- MTMR9 (myotubularin related protein 9): enables, IPI with MTMR8 PMID:16787938; IPI with MTMR6 PMID:16787938; IBA
- MVP (major vault protein): enables, IDA (occurs in mammary gland epithelial cell) PMID:15133037
- MYO16 (myosin XVI): enables, IBA
- NEK2 (NIMA related kinase 2): enables, IPI with PPP1CC PMID:10880350
- PDLIM4 (PDZ and LIM domain 4): enables, IPI with PTPN13 PMID:19307596; IEA
- PIK3R1 (phosphoinositide-3-kinase regulatory subunit 1): enables, IPI with DLG1 PMID:14699157; IEA
- PIK3R2 (phosphoinositide-3-kinase regulatory subunit 2): enables, IPI with PTPN13 PMID:23604317; IEA
- PPME1 (protein phosphatase methylesterase 1): enables, IDA PMID:10318862; IPI with UniProtKB:P63330 PMID:10318862
- PPP1R3C (protein phosphatase 1 regulatory subunit 3C): enables, ISS; IEA
- PPP1R3F (protein phosphatase 1 regulatory subunit 3F): enables, IPI with PPP1CC PMID:21668450
- PTK2 (protein tyrosine kinase 2): enables, IPI with DUSP3 PMID:28759036
- PTPRT (protein tyrosine phosphatase receptor type T): enables, IPI with PTPRT PMID:24846175
- PXN (paxillin): enables, IPI with DUSP3 PMID:28759036
- RACK1 (receptor for activated C kinase 1): enables, IPI with PTPRM PMID:11278757
- ROS1 (ROS proto-oncogene 1, receptor tyrosine kinase): enables, IPI with UniProtKB:P35235 PMID:16885344; IEA
- RPA2 (replication protein A2): enables, IPI with PPP4R2 PMID:20154705
- SHOC2 (SHOC2 leucine rich repeat scaffold protein): enables, IDA PMID:16630891
- SIRPA (signal regulatory protein alpha): enables, ISS (occurs in macrophage)
- SKAP1 (src kinase associated phosphoprotein 1): enables, IPI with PTPRC PMID:11909961
- SNX3 (sorting nexin 3): enables, IPI with PTPRU PMID:17622474
- STAT3 (signal transducer and activator of transcription 3): enables, IPI with PTPN2 PMID:12359225; IPI with PTPRT PMID:17360477
- STAT6 (signal transducer and activator of transcription 6): enables, IPI with PTPN2 PMID:17210636
- STX17 (syntaxin 17): enables, IPI with PTPN2 PMID:23006999
- STYXL1 (serine/threonine/tyrosine interacting like 1): enables, IPI with PTPMT1 PMID:24709986; IBA
- TBK1 (TANK binding kinase 1): enables, ISS (occurs in macrophage; part of cellular response to lipopolysaccharide); IEA
- TRAF2 (TNF receptor associated factor 2): enables, IPI with PTPN2 PMID:15696169
- TRAF3 (TNF receptor associated factor 3): enables, IPI with PTPN22 (occurs in myeloid dendritic cell) PMID:23871208
- VCP (valosin containing protein): enables, IPI with PTPN3 PMID:10364224
- VRK3 (VRK serine/threonine kinase 3): enables, IDA PMID:22572157; IEA
- YWHAZ (tyrosine 3-monooxygenase/tryptophan 5-monooxygenase activation protein zeta): enables, IPI with CDC25C PMID:9543386

Genes annotated directly: enables, IEA (19):
CADM4, TPRN, CSK, YWHAE, BCL2, CFL1, GHR, PPP6R1, GRB2, PPP6R2, CDH2, PPP1R3G, KAT2A, IRS2, PPP1CC, GIT1, CSF1R, HSP90AA1, PPP6R3

Further genes annotated to more specific terms (54):
MYOZ2 SPHK1 FER AKAP5 FOXO1 PPP1R11 SLC6A3 PHACTR4 PPP3CB PTPN1 STRN4 PABIR1 PPP1R9B SMG7 ENSA SMTNL1 PPP2R2A CTTNBP2NL PPP1R3D ADCY8 DYNLT4 SH3RF2 PPP1R10 SLC9A1 GRIN3A
STAU1 NFATC1 LILRB1 STRN3 ANKLE2 TP53 PPP1R3B GNA12 SMG5 LILRB2 KCNQ1 PPP1R15B MASTL BOD1 PPP1CA ADISSP PPP1R15A MAPT STRN MFHAS1 ARPP19 SOD1 PPP1R3A PTPA ATP2B4
DAB2IP PPP1R3E CACNG8 AKAP11
